Organism: Homo sapiens
Source: DISEASES (Jensen lab), knowledge channel; confidence from 1 to 5

Genes annotated directly: confidence 5, MedlinePlus (5):
ANK1 EPB42 SLC4A1 SPTA1 SPTB

Term: hereditary spherocytosis
A congenital hemolytic anemia characterized by the production of red blood cells with a sphere shape, rather than the normal biconcave disk shape.
Identifier: DOID:12971
Synonyms: acholuric jaundice; chronic acholuric jaundice; congenital hemolytic jaundice; congenital spherocytic hemolytic anemia; congenital spherocytosis; Debrie's familial haemolytic disease
Parent terms: is a obstructive jaundice; is a congenital hemolytic anemia
